# developmental regression

Organism: Homo sapiens
Source: Harmonizome dataset HPO Gene-Disease Associations
Set type: phenotype
Association: gene-phenotype associations by mapping disease genes to disease phenotypes
Measurement: association by data aggregation

Loss of developmental skills, as manifested by loss of developmental milestones. (Human Phenotype Ontology, HP_0002376)

Genes (151):
L2HGDH, MT-TF, PEX2, GTF2IRD1, LMBRD1, AGA, EIF2B5, LYST, AIFM1, NDUFS2, NDUFA1, TREX1, PHYH, EIF2B4, NDUFAF3, GBA1, MT-TS2, NDUFV1, PNPLA6, SDHAF1, IRX5, NDUFAF2, MECP2, GBE1, MT-ND4,
PEX10, MLH1, FOXG1, PSAP, NUBPL, GMPPA, C4A, EIF2B2, CHD2, ROGDI, PEX6, MT-TW, STUB1, TUFM, EARS2, SUMF1, FMR1, PEX7, ASPA, CP, BAZ1B, NAGA, CLIP2, DCTN1, ST3GAL5,
NDUFS6, PEX13, HTT, MT-TL1, POLG, VPS13A, MBTPS2, MSH2, RFC2, TYROBP, ADAR, LIMK1, ADA2, SYNGAP1, MT-ND1, TLR4, MEFV, TTPA, FTL, POC1A, KCNT1, MT-TS1, TPP1, MT-CO1, PEX12,
MT-TQ, NDUFV2, IL10, RNF216, NDUFS1, NUP62, NOD2, NDUFAF1, MT-ND5, WFS1, PEX14, GFAP, CYP27A1, NDUFA11, ELN, NDUFS4, IFIH1, MSH6, NDUFAF5, PEX11B, GCDH, MT-CO2, FOLR1, IL23R, COASY,
MTRFR, ZBTB20, FOXRED1, ETHE1, NDUFS3, MT-ND6, MT-TH, PEX3, CDKL5, GTF2I, LYRM7, ACTB, IL12RB2, GALC, NDUFAF4, HSD17B10, EIF2B3, TREM2, CISD2, TBC1D24, AAAS, SDHA, PEX16, BSCL2, APP,
NDP, ACOX1, PEX5, HLA-B, PEX19, LMNA, NDUFB9, SERAC1, PMS2, SLC2A3, CLN5, SLC29A3, TBL2, NOTCH3, ATP7A, STXBP1, NTNG1, PLA2G6, GLA, CLN8, NDUFB3, EIF2B1, MT-CO3, PEX26, STAT4,
PEX1

Link: http://compbio.charite.de/hpoweb/showterm?id=HP:0002376
